# AT-HSFB2B (AT4G11660)

Organism: Arabidopsis thaliana
Source: AGRIS AtRegNet

DAP-seq targets, PMID 27203113 (927):
AT3G05835, AT4G12530, AT1G26800, AT4G08872, AT2G14880, AT5G19420, AT1G19025, AT3G11690, AT3G30719, AT2G24755, AT5G58540, AT5G39480, AT5G64690, EDA10, AT4G13965, AT1G64530, AT5G61190, AT3G50560, AT2G05030, GAUT12, HTB9, AT4G28480, RR12, AT1G69250, AT2G31560,
AT2G07310, CYP94B2, AT4G23050, AT1G23200, RLP13, TRM11, AT2G11190, AT2G33350, MIR159c, AT5G41950, AT1G74530, AT4G35220, AT2G03955, AT5G02450, DIN11, AT1G04890, AT5G10660, DAA1, AT3G01400, SYN1, EML4, TBL41, AT1G44160, RLP23, AT2G24748,
AT4G13611, UCNL, HR4, RTFL15, UBC2, RLP19, AT1G22767, AT2G46375, AT1G67460, AT5G02660, AT2G23860, LYK4, AT5G54240, AGL62, DIP2, CPK9, RTM2, AT5G20840, AT3G60380, AT1G11060, FLS3, AT1G22110, AT5G49920, WRKY9, HCF136,
AT3G13227, VAM3, AT3G48400, AT2G13116, NOA1, ABC1, ACI1, PPI1, AT5G53100, ENODL11, AT1G33415, ATOEP16-2, SDG4, NF-YA8, PDX1.2, AT1G18910, SCPL51, AT2G13280, AT5G52530, AT5G10320, AT2G13300, MTHSC70-2, AT5G61240, PRN, TRFL7,
AT1G62010, LYC, SAUR28, AT1G13195, AT1G18460, AT3G59350, AT3G58820, AT4G18810, AT1G59725, PKR2, PFK4, AT4G16920, AT3G15909, KCS16, AGP27, AT5G17280, YUC2, SK19, DDB1A, AT4G31060, AT1G13850, AT5G51440, AT4G18450, FER2, AT5G25170,
AT3G05470, AT5G38220, PUX4, AT2G45530, AT3G44050, AT5G06750, DAZ3, AT4G25330, AT5G13130, AT3G06440, AT5G18065, PELPK1, UEV1D-4, CHX14, AT3G27150, AT5G42760, AT2G14900, AT3G12420, AT4G01400, ATERDJ3A, AT5G11140, AT3G50620, BAS1, AT5G46710, AT1G02410,
AT5G32072, CXE16, AIR3, AT5G55770, DML1, AT3G49480, AT4G12240, AT5G65500, HA3, MPK4, AT1G32930, AT3G15115, LATE, AT5G14011, MEE23, AT2G43160, EDA5, CAM7, LBD14, AT1G68040, NPY5, HB-12, AT1G13340, AT1G41827, AT4G06637,
AT1G69060, AT2G18900, RHL41, AT5G57700, AT5G37490, AT1G26090, AT4G36390, AT1G45403, AT1G59910, AT2G34270, AT3G29110, AT5G56430, AT2G20100, AT5G27920, AT2G34670, AT5G53635, AT1G44707, AT1G77460, AT4G17098, AT3G02250, AT4G04480, AT2G20350, AT1G27090, AT3G17350, AT1G21475,
AT1G69360, AT1G24580, UBP21, AT1G30760, AT4G39270, NAMT1, AT1G77520, AT1G60070, EMB3131, AT2G14288, AT4G39470, ACT7, AT3G33058, AT1G66080, NPC3, AT2G17680, AT4G33400, AT4G07917, AT1G66553, XIA, AT2G06960, AT3G16565, AT5G37072, AT4G36988, FUT6,
PCNA1, AT3G03550, AT3G49630, AT2G38520, AT5G56960, AT2G21130, FLP1, AT5G01420, UBC30, AT1G22980, RAD23A, MIR850, AT3G32047, RPL16B, AT5G56350, AT2G04120, AT1G69430, AT4G00940, AT2G41820, AT1G05640, J3, AT3G44690, MAPR3, AT5G17000, SD3,
SCL14, AT2G17030, AT4G34290, AT4G14170, AT3G48220, AT1G10320, AT1G45230, AT5G10060, AT1G51340, AT5G49555, AT5G18340, UGT87A2, AT2G02330, AT4G08145, AT3G11600, AT5G51105, AT3G03140, AT3G07140, LAF1, AT5G32460, AT1G06149, AT1G59550, AT5G11500, LBD18, TTA1,
CNGC5, MIR157d, AT5G20000, AT4G19440, HB16, AT1G67680, AT5G03400, AT2G30615, BAG6, AT5G04840, EPR1, COBL10, AUR1, AT5G46600, AT2G45920, AT1G34575, AT5G35960, AT1G80470, AT5G53800, ATSLY1, AT3G17110, AT5G44360, HSL1, KCS13, AT1G09230,
CDC48B, AT2G23834, AT2G08986, AT5G39970, NF-YB6, AT1G78640, AT1G36920, AT2G20940, AT3G15590, AT2G07687, AT1G35120, ROPGEF2, MYC2, PAP24, AT1G10090, AT1G42530, AT4G16008, AT1G01980, MIR395e, LZF1, HSP70T-2, RABA1f, HSFA2, AT1G24267, NF-YC8,
AT3G28170, MSH3, AT3G48900, AMSH1, MAKR4, PNP-A, SOL1, AT3G26510, AT2G31290, AT1G30070, AT5G44250, SCAR4, PHR1, AT2G18970, AT3G42622, KAPP, BEE1, AT5G58810, AT3G53830, AT3G44140, AT4G27652, AT4G29980, PPI2, SK18, AT4G38540,
AT1G10880, PROT1, PLDP2, AT3G05905, AT5G08250, AT3G28040, RAV2, AT3G08610, NAC085, CUC2, AT4G09090, AT5G64230, AT5G02385, AT4G08910, RTFL3, AT4G15810, AT3G45220, AT2G36220, AT2G05310, AT5G60580, RTFL19, AT2G01810, AT5G11700, AT4G36791, CP1,
AT1G67930, APT5, DGL, AT1G76878, EMP1, AT5G31804, AGO2, AT2G07650, AT2G14200, AT5G58490, AT4G38060, AT4G23490, AT4G35680, AT2G03690, CIP7, AT4G29690, AT3G60610, AT1G04645, REP, AT4G21890, AT3G28350, cpHsc70-2, ABA1, AT2G27740, BZO2H1,
PSD3, MEE50, AT4G14272, AT5G10340, RR1, AT2G01900, PEL3, AT2G24130, AT5G39895, AT5G41900, EXO70D1, AT1G04778, AT3G17140, OFP8, ZAT7, GAMMA-TIP, NAC2, CDC48, AT4G20810, AT2G25720, AT1G01270, AT3G09440, CUL2, AT1G67120, AT5G39790,
AT4G08267, AT1G19230, AT2G29620, AT2G28060, AT3G18900, AT4G16580, NCED3, AT5G02811, FH6, AT5G15640, AT5G48175, AT2G47560, IBM1, PUM10, PUM9, MYB65, AT2G29820, AT1G51970, AT2G46600, LACS4, RER1B, REM1, AT5G03430, AT4G37022, AT4G23530,
RHF2A, AO1, GATA3, AT5G28773, AT3G44190, EXO70C1, AT4G02040, AT5G66070, HOS15, emb1997, AT3G28412, ASG1, AT1G18420, EPF2, AT1G09060, AT-HSFA7B, AT5G09890, VDAC4, AT5G63195, AT2G07070, AT5G03320, ALMT12, AT3G06840, AT1G65230, TPR3,
AT4G20325, AT2G25790, AT1G64870, PSY, AT4G08033, AT3G55795, AT1G10490, NEK2, AT5G35300, AT3G24210, BEL1, AT4G20860, AT1G11880, HEMD, BOB1, AT2G07540, HD2C, AT1G76350, PCNA2, AT1G43781, AT1G65180, UNE1, HSP17.6II, AT5G03620, AT3G50210,
WRKY33, AT3G16230, AT1G41820, RABB1a, FRA8, AT1G67000, AT5G28937, AT1G20430, IRX14-L, AT5G31821, ATCHX13, LHCB4.2, AT4G16660, RABG3B, RHS18, AT2G03610, AT3G06220, AT4G13620, UPB1, AT1G74875, AT2G27200, AT4G35710, AT2G34930, AT3G19230, CRT3,
SAMC1, TAF7, AT5G40270, AT4G22960, AGO6, AT5G04020, AT5G26100, GSTF7, AT2G31240, AT1G30710, WIT1, ATS9, AT1G50390, AT2G14220, AT3G56230, ESC, YUC10, ATMS1, NTRB, AT2G44760, AT1G61850, AT1G32610, PRK3, AT5G01010, AT5G16800,
TRANS11, TTL4, GA3OX1, PUB29, AT3G01210, AT5G52540, AT3G46390, KCS8, CLASP, AT2G07811, AGP41, AT1G32740, AT2G28085, DMT2, AT1G22180, AT2G37220, GLR2.9, AT2G34370, SKP2A, AT2G07788, AT5G18475, DAR4, NUP155, ASG4, UGP2,
GSTU19, AT1G43600, AR192, SLAH2, ARO4, AT4G38030, AT2G02160, AT1G76240, AT1G31370, IMS2, AT2G25330, HSP23.6-MITO, AT4G21110, AT3G26775, AT1G02420, SEOR1, AT3G47070, GEX2, CIPK7, AT1G52470, AT5G52450, MIF2, CRR2, AT4G31690, AT4G29640,
AT5G16900, AT5G19810, AT5G46170, AT5G04670, AT5G04390, AT2G35155, AT5G54920, LCR11, ETR2, HB17, AT5G48420, WRKY74, DSK2, ATPMEPCRC, WRI1, AT3G55573, AT3G04930, AT1G12800, AT3G04970, AT-HSFB2B, AT1G54530, AT5G24080, SPL1, AT5G57460, AT3G42723,
AT2G30480, AT2G20362, AT2G20030, AT4G19450, AT1G23160, AT5G23480, FDM3, AT2G28770, AT2G25480, PRF4, AT2G37440, AT1G31050, AT3G60070, AT4G17585, UNE2, AT2G13970, AT1G50280, DGK4, Hop2, ATPMEPCRD, AT5G03460, AT4G32820, AT4G34730, AT1G49032, AT4G09150,
AT2G20142, AT4G03063, AT5G42120, AT2G05920, SHR, AT5G03370, KEA4, EMB3108, PYR4, GRF5, GONST3, GRIK1, PP2A-4, AT4G22066, AT5G06685, AT1G62305, ACHT4, HA2, AT3G02500, RGTA1, EMB2753, AT2G41415, RABA5E, AT2G23680, ABCG8,
AT5G37930, AT2G43120, AT1G48570, AT1G09160, ARR4, AT5G41320, AT3G07090, AT5G56700, AT4G18030, AT3G21080, AT3G11770, ASY1, TOR, AT4G34170, AT1G06590, AT3G10980, AT2G41233, PUB23, AT4G05620, GLR1.1, RAN3, AT5G23490, AT1G32730, AT3G53040, AGP15,
AT4G29930, AT3G53235, AT2G20650, AT5G42310, RLP7, AT1G32630, AT4G39790, HDG12, AT2G45840, ABCC10, AT1G52420, AT5G15980, AT1G77530, AT4G35985, AT2G34890, AT2G09956, HSFA7A, IQD26, KCS4, FBH2, GA20OX5, AT3G45242, AT3G62590, AT3G43654, AT5G10890,
AT4G20210, AT2G16460, FLA20, AT2G01023, SAC3B, MIR156h, SUVR5, NFS1, AT3G09405, PS2, AT1G05785, AT5G23710, AT1G05925, MAKR6, AT1G73380, AT5G66770, AT3G56590, AGT2, AT2G07510, ERDL6, AT1G32040, AT5G48110, AT1G62420, AT1G19030, AT5G42570,
TOPP1, AT4G14060, AT3G01060, AT1G43150, NET2C, AT3G49030, PSK6, AT4G26180, PPCK1, AT5G09910, AT2G02880, SPP1, AT4G30030, AT5G43660, CCS, AT1G29220, AT1G72510, AT3G16840, AT5G28580, AT4G12915, GR1, Hsp70-2, BI1, AT3G07010, AT1G09320,
AOP1, BHLH92, REF4, AT5G58110, TRM82, AT4G08990, AT2G45340, OFP3, ZIM, SNRK2-8, AT5G53340, HB-7, AT5G57400, AT2G15840, HD2B, AT4G29770, AT1G34545, KING1, AT4G04150, AT1G49938, PGP10, SK1, AT4G36840, AT4G06619, CYP707A4,
SPL12, AT4G24910, AT1G01115, AT4G38650, TPS5, AGL67, CYP71A26, AT4G01230, AT1G76470, AT1G53180, AT5G22560, GSA2, AT5G19350, AT5G18970, PRORP1, HDG1, MHX, PNM1, AT3G23740, AT3G16175, AT5G55970, AT5G18755, SGT1A, BIR1, AT4G06700,
AT3G10240, AT1G43030, AT1G07220, AT1G67035, AT1G19660, AT4G28140, AT5G18740, NPC4, AT1G74240, AT3G04220, Hsp70-15, ACS7, AT4G00990, AT2G37800, AT4G10170, AT1G52370, AT3G60180, ACS6, AT5G16550, MKK3, AT2G35945, DIM1A, AT3G26890, AT3G29255, AT1G48750,
RHM1, AT4G08340, AT4G14149, AT5G43415, AT5G40150, ARASP, AT3G05327, AT3G26560, AT2G37890, GTE2, AT5G26760, AT2G24680, LSM3A, ZIP4, RTFL18, MDP40, AT1G03140, MYB305, AT4G32750, CPL3, SGR9, RTFL2, AT5G06400, AT3G13070, AT3G42316,
AT4G29905, AT1G50580, AT3G49140, AT3G24093, AT4G14300, SGR4, FLS2, AT3G49720, AtCDC48B, RPT6A, AT4G02030, SEU, PHO2, AT1G60160, CDF1, AT1G59860, AT2G43141, AT2G16955, AT2G44430, AT4G14695, AT1G42090, AT2G10537, AT1G51980, AT1G52630, AT4G30230,
AT2G19890, AT2G39690, PIRL6, AT5G53780, AT4G28770, AT1G33600, AT2G06000, VPS37-1, TPS2, AT2G11180, AT1G05170, AT5G26840, AT5G54560, HSF4, AT5G48360, AT5G06420, PRP40C, EMB2768, AT3G07540, AT5G54300, ANL2, AT3G19850, AT4G13580, AT3G53810, AT1G11730,
HAP8, PDE345
